Disease: Renal Artery Stenosis
Species: Homo sapiens
Database: DisGeNET, all sources
UMLS: C0035067
Class: Disease or Syndrome

Score 0.1 to 0.3 (19):
APOB, GDNF, LDLR, MAX, POU3F4, RET, SDHB, SDHD, STAT1, VHL, FIG4, KIF1B, LDLRAP1, YY1AP1, TMEM127, VAC14, ABCG5, ABCG8, PCSK9

Score below 0.1, mostly text-mined (18):
- ACE (angiotensin I converting enzyme)
- IL10 (interleukin 10)
- MTHFR (methylenetetrahydrofolate reductase)
- REN (renin)
- AGT (angiotensinogen)
- CAD (carbamoyl-phosphate synthetase 2, aspartate transcarbamylase, and dihydroorotase)
- CBS (cystathionine beta-synthase)
- FLNA (filamin A)
- FSHMD1A (facioscapulohumeral muscular dystrophy 1A)
- JAK2 (Janus kinase 2)
- SMAD3 (SMAD family member 3)
- NPPB (natriuretic peptide B)
- CCL2 (C-C motif chemokine ligand 2)
- VEGFA (vascular endothelial growth factor A)
- PROM1 (prominin 1)
- CMAS (cytidine monophosphate N-acetylneuraminic acid synthetase)
- RNF213 (ring finger protein 213)
- LOC102724560 (cystathionine beta-synthase like)
